IGR39 SKIN TenPx07
Homo sapiens, Enrichr library CCLE Proteomics 2020

Set type: proteins with high abundance in a cell line or tissue by mass spectrometry
Resource: https://portals.broadinstitute.org/ccle

Genes (324):
EMC9, GTF2IRD2B, RTN4RL2, ECE1, PUM2, MCF2L, SPANXB1, SOSTDC1, ASCC1, ITPRIP, CC2D1B, RNF11, TTC5, SH2B3, MAVS, ALKBH4, TRIM11, ZFP91, VMA12, FAF2, THRA, TMEM109, ZNF331, FAP, PRDM15,
ANO2, HPS3, THEMIS, GPATCH3, RPUSD1, ELOF1, PIK3R2, TCF7, DPP8, PCDH19, INO80, TMEM260, MBD4, ARL6IP6, LIMK1, E2F3, ABLIM3, MUC6, TMEM167A, INPP5E, DLX2, CDC45, PIWIL2, VAMP3, NIPSNAP3B,
DCAF1, NUDT18, PPP1R3F, NISCH, LRRC4B, FABP2, NCALD, NOXO1, NCKIPSD, CERK, SAXO6, TET1, TRPV2, PNPLA8, TBC1D22B, TCL1A, RGS20, COL15A1, STK16, ATP6V0A1, KCNN4, CLMP, SLC2A6, AGTPBP1, MYL11,
TK2, HPCA, LZTR1, SLC26A6, RFT1, TBX1, MATK, ELL, PLSCR4, RAPH1, SPNS1, ACOX2, R3HDM4, CYP3A5, NPR2, EDRF1, EVA1B, GOLGA7B, ATP6V0A2, TGM5, ZNF335, WDR35, SLC25A14, HPCAL1, CALHM2,
PCDH18, SPON2, RTEL1, NOG, CCDC57, MYADM, EVI2B, IL17RD, KLF12, SYNGR1, SYNGR3, ATG13, CCDC88A, PDE1C, NOX1, ALPK3, DOLK, EPM2A, CCDC82, PALM2AKAP2, N4BP1, NAT14, RAP2C, FBXL12, SGK2,
NEIL2, VIM, TBC1D20, EVI5, RASSF8, ARB2A, KCTD9, MARCHF7, CBX6, KLHL22, ATRAID, RBL2, NINL, TMEM161B, NOTCH2NLA, GOLGA7, NR3C2, NEFM, KAT5, KDR, FAM133B, UQCC3, MAST2, RIT1, RASA3,
KANK2, FSTL3, TRAPPC11, DEAF1, RALGAPA1, TADA1, PEG3, PLXNA1, CNTNAP3B, ADAM19, MLXIPL, KCNQ5, USP30, PLEKHG4B, TMEM39B, CDC42EP3, SRD5A1, EIF4ENIF1, GOLGA8H, TPST1, XYLT2, ADAMTS5, LCMT1, ASPHD2, AR,
SACK1G, ABCA1, PHF20L1, CREBBP, ATG2B, DPM3, FLYWCH1, ZDHHC9, NSMCE3, GAL3ST2, CARNMT1, BLTP1, ESRRB, MFSD12, PDCD1LG2, NEFH, CYTH2, PRSS1, MYOZ2, MMP1, MSTN, IFT38, ZNF394, L3MBTL3, TACO1,
TENT5C, ATMIN, SNAPC3, GPRC5B, SLC16A3, ZNF70, NEFL, YJU2, MYT1L, PXK, EVI5L, CARD19, IGFN1, CYBRD1, VPS13D, ANO8, EPHB6, IRF2BPL, C1orf159, LRFN3, FBN3, KCTD15, ADCK2, OSBPL10, AP4B1,
BUB1, ATP10A, STRIP2, ZDHHC24, TEX9, POMT1, FBXL20, ZBED3, CNTNAP3, TNFRSF12A, PTPN21, TSPAN9, HYAL2, LTAP1, COPZ2, PGBD3, MNS1, ASTE1, URM1, RC3H1, SLC38A12, DAPK2, TMEM205, POP5, KLHDC3,
MAN1C1, CIC, C7orf25, JAKMIP1, GRIA1, SI, ZBTB38, SPRED2, GTF2IRD1, CHSY1, DNAH1, PRNP, ADPRH, NPHP3, SAMD4B, ERCC4, CHST7, LHFPL2, SLC43A1, ZRSR2, ZBTB21, ARMC9, MT-ND2, MT-CYB, PKM,
CDIPT, PRR15L, SNX21, FBXW2, UQCRC1, NPR3, ZNF593, FEM1B, RNF19A, CHMP3, RGS19, SLC22A17, MON1A, TBC1D13, TDRD12, CALHM5, RBCK1, SRGAP3, SPIN3, GNL3L, VAMP7, RETREG3, FNIP1, DHX29, RRAS,
SACK1E, DYNC2I1, DUOX1, TLK2, SPOCK1, CABLES2, ZNF618, TATDN2, EPB41L4A, ATXN1L, CDX1, SIRAL2, ADGRE5, KDM4D, HSP90AB3P, ATP13A2, SNTA1, MED11, TCEA2, TMEM179B, RANBP10, ITGAM, ACAN, LIF
